Organism: Homo sapiens
Source: KEA3, Cheng.KSIN library
Content: kinase-substrate interactions compiled by Cheng and colleagues

Substrates (71):
BCL3, BRSK2, CAMK1D, CAMKK1, CBL, CDK1, CDK2, CDK2AP1, CENPS, CSDC2, CSRP3, CTTN, DDX39A, DDX4, EIF4A3, EIF4B, EIF4ENIF1, ENO1, ETS1, EVX1, FAAP24, HCLS1, HNRNPK, HSFX1, IRF3,
KHDRBS1, LIG1, MBNL3, MCM2, MDM2, MDM4, METTL3, MIS18BP1, MLX, MTA1, NFATC4, NOC2L, NUP107, NUP133, OTUD7B, PHB2, PKM, PPP1R13L, PPP1R8, PRKAR1A, PSMC3, PSPC1, RBM17, RPA2, RUVBL2,
S100A11, SF3B1, SMAD4, SMAD7, SNRNP70, SNUPN, SRSF1, TAGLN2, TSC22D4, UBB, VHL, XRCC1, XRCC4, ZAP70, ZBTB4, ZHX1, ZIC4, ZMYM3, ZNF280D, ZNF671, ZYX

Kinase: WEE1 (WEE1 G2 checkpoint kinase)
